Organism: Homo sapiens
Source: Gene Ontology annotations
Aspect: biological process
Evidence codes: IBA biological aspect of ancestor; IDA direct assay

Genes annotated directly (3):
- NECAB2 (N-terminal EF-hand calcium binding protein 2): involved in, IBA
- NECAB3 (N-terminal EF-hand calcium binding protein 3): involved in, IDA PMID:10833507; IBA
- NECAB1 (N-terminal EF-hand calcium binding protein 1): involved in, IBA

Further genes annotated to more specific terms (24):
ABCA2, ABCA7, ADAM10, AGO2, BACE2, GDPD5, ITM2A, ITM2B, ITM2C, MIR101-1, MIR106A, MIR144, MIR147A, MIR153-1, MIR17, MIR20A, MIR298, MIR31, MIR323A, MIR455, MIR520C, MIR644A, RECK, SOAT1

GO term: regulation of amyloid precursor protein biosynthetic process
Any process that modulates the frequency, rate or extent of the chemical reactions and pathways resulting in the formation of amyloid precursor protein (APP), the precursor of amyloid-beta.
Identifier: GO:0042984
Synonyms: regulation of amyloid precursor protein anabolism; regulation of amyloid precursor protein biosynthesis; regulation of amyloid precursor protein formation; regulation of amyloid precursor protein synthesis; regulation of APP biosynthesis; regulation of APP biosynthetic process
Parent terms: is a regulation of glycoprotein biosynthetic process
Regulates: regulates amyloid precursor protein biosynthetic process
Child terms with annotated genes: negative regulation of amyloid precursor protein biosynthetic process (21); positive regulation of amyloid precursor protein biosynthetic process (3)
